Cell type: Mature immune cell, Lung
Species: Mus musculus
Database: CellMarker 2.0
Papers: Airway G-CSF identifies neutrophilic inflammation and contributes to asthma progression. The European respiratory journal 2019 (PMID 31744834)
Tissue: Lung
Condition: normal

Marker genes (5):
- Siglecf (sialic acid binding Ig-like lectin F): experiment (PMID 31744834)
- Ptprc (protein tyrosine phosphatase receptor type C): reported as B220; experiment (PMID 31744834)
- Gsr (glutathione reductase): reported as Gr-1; experiment (PMID 31744834)
- Itgam (integrin alpha M): experiment (PMID 31744834)
- Ly76 (lymphocyte antigen 76): experiment (PMID 31744834)
